detection of oxygen
Homo sapiens, Gene Ontology annotations

The series of events in which an oxygen stimulus is received by a cell and converted into a molecular signal.

Identifier: GO:0003032
Parent terms: is a detection of chemical stimulus; is a response to oxygen levels
Child terms with annotated genes: detection of hypoxia (2)
Aspect: biological process
Evidence codes: IEP expression pattern; NAS non-traceable author statement

Genes annotated directly (2):
- CYB5R4 (cytochrome b5 reductase 4): involved in, NAS PMID:10611283
- SLC11A2 (solute carrier family 11 member 2): involved in, IEP PMID:18419598

Shown not to apply (1):
- SLC11A2 : involved in, IEP PMID:18419598

Further genes annotated to more specific terms (2):
ENG TGFB3
